Organism: Danio rerio
Source: ZFIN single-gene phenotypes, by affected structure or process
Aspect: biological process

Genes whose perturbation gives this phenotype (2):
- kif5aa (kinesin family member 5A, a): (decreased process quality) kif5aa<sa7168/sa7168> ZDB-PUB-141031-8
- mfn2 (mitofusin 2): (decreased occurrence) mfn2<hu3528/hu3528> ZDB-PUB-130712-16

Phenotype: axonal transport of mitochondrion
The directed movement of mitochondria along microtubules in nerve cell axons.
Identifier: GO:0019896
Synonyms: axon transport of mitochondria
Parent terms: is a mitochondrion transport along microtubule; is a axonal transport
